Organism: Drosophila melanogaster
Source: Alliance of Genome Resources disease annotations
Evidence codes: IEA electronic annotation

Associated genes (4):
- cid (centromere identifier): implicated via orthology, IEA based on CSE4 (Sce)
- fs(1)h (female sterile (1) homeotic): implicated via orthology, IEA based on BRDT (Hsa)
- Taf7 (TBP-associated factor 7): implicated via orthology, IEA based on TAF7 (Sce)
- tbrd-1 (testis-specifically expressed bromodomain containing protein-1): implicated via orthology, IEA based on BRDT (Hsa)

Further genes annotated to more specific terms (11):
CG30268, bigmax, ORY, Pp4-19C, CG8613, drongo, Poc1, CG6059, CG5882, CG30275, CG6614

Disease: oligospermia
A male fertility issue defined as a low sperm concentration in the ejaculate.
Identifier: DOID:14228
Synonyms: hypospermatogeneses; hypospermatogenesis; Low Sperm Count; low sperm counts; oligozoospermia
Parent terms: is a male infertility
Child terms with annotated genes: oligoasthenoteratozoospermia (11)
